Phenotype: Hypovolemic shock
Species: Homo sapiens
Database: Human Phenotype Ontology gene annotations
Description: A state of shock characterized by decreased circulating blood volume in relation to total vascular capacity. This type of shock is characterized by a reduction of diastolic filling pressures.
Identifier: HP:0031274
Parent terms: is a Shock

Genes with this phenotype in their diseases (5):
- JUP (junction plakoglobin): Lethal acantholytic erosive disorder (ORPHA:158687, frequent)
- SCNN1B (sodium channel epithelial 1 subunit beta): Generalized pseudohypoaldosteronism type 1 (ORPHA:171876, frequent)
- SCNN1A (sodium channel epithelial 1 subunit alpha): Generalized pseudohypoaldosteronism type 1 (ORPHA:171876, frequent)
- SCNN1G (sodium channel epithelial 1 subunit gamma): Generalized pseudohypoaldosteronism type 1 (ORPHA:171876, frequent)
- DSP (desmoplakin): Lethal acantholytic erosive disorder (ORPHA:158687, frequent)
